Organism: Homo sapiens
Source: miEAA, NPInter mature

microRNAs (3):
hsa-miR-744-3p, hsa-miR-665, hsa-miR-187-3p

microRNA set: TMEM175
